Transcription factor: MTF2 (metal response element binding transcription factor 2)
Species: Homo sapiens
Database: ChEA3 tissue library, ovary
Content: genes co-expressed with the factor in samples of this tissue

Co-expressed genes (300):
MED4 GLMN MIER1 CAPZA1 PKN2 WARS2 RABL3 VTA1 NRAS RPL5 TXNDC9 MRPS9 SRP9 CALM2 MZT1 UBE2V2 STXBP3 C1orf52 EXTL2 SPRTN LRRC42 NUDT15 RABGEF1 PPIL4 SLC71A1
RAB2B TAF13 AKIRIN1 TRAPPC13 RFC3 SRI SIKE1 POGLUT1 SRP19 SRSF3 MOB4 LRRC40 LBR ZC3HC1 MRPL30 DDX20 GTPBP4 SLC30A7 DBF4 ARMC8 BTF3L4P2 STMN1 YIPF6 DLD ABRACL
RSL24D1 TIMM17A PDHB GNG5 SBDS TDP1 GORAB TBPL1 FOXN2 UBE2B ZZZ3 ZNF22 SDE2 HMGB1 TMEM126B CLDN12 GTF2B CDC123 WDR43 MFSD8 ZFAND1 GGPS1 YTHDF2 ACADM EEF1E1
UTP15 EXOSC8 YIPF1 LYRM2 ILF2 SBDSP1 ORMDL1 H3-3A RAB5A TRIAP1 BLZF1 SUMO2 SSBP1 SELENOF TMA16 TMX1 TADA1 PNRC2 CUL2 SUV39H2 SCFD1 ZSCAN9 ACTR10 COMMD8 RAD51AP1
TFB1M TMEM60 CCNC ZNF143 PGGT1B LSM5 DDX1 C1D SARNP RAB11A CWC22 PIGK HIGD1A DYNLL1 CKS2 SUMO1 NGDN DDX10 RAB18 VDAC2 YOD1 MNAT1 LAMTOR3 IMMT DPH3
DDX47 HSD17B11 RRP15 NMD3 SNX16 DDAH1 RMP64 ZNF644 NPM1 INTS12 WDR12 NDUFA9 TRUB1 PSMA2 CGRRF1 CYCS SREK1IP1 SASS6 C14orf119 RAMAC NIFK SYPL1 ARF4 SERF1B ZNHIT6
CLDND1 CPSF3 NOC3L SNX6 IFRD1 RAB4A ITCH PSMG2 VEZT ALDH9A1 MRPL47 G3BP1 EIF4E GDI2 FAM133B UBE2N SOCS4 ATG5 MEMO1 PEX3 CLIC1 M6PR CD58 STIL C3orf38
ARL8B PSMC6 NDFIP2 SEC22B MAPRE1 AGK EXOG GRPEL2 SF3B6 KBTBD2 SRGAP2C PAPSS1 GOLT1B PRPF40A CACYBP LSM6 CDC7 VPS26A PTER HBS1L GNL2 TFB2M TGDS WDR36 MSH2
RNF138 PPHLN1 HELLS TTC4 BROX ADSS2 CRY1 CRK BCL10 UNC50 TM2D1 METTL18 GMFB HNRNPH1 MRPL1 GSKIP PRELID3B SHLD3 COX7A2L WDR89 FBXO28 TCEAL9 CNST CENPL DESI2
TSN UCHL3 GPBP1 TTC27 E2F6 DENR RIOK2 LIN9 LEPROT TMEM243 ATP6V1G1 MBIP TMEM39A HNRNPDL PLS1 GLOD4 NDC1 COQ10B CMPK1 SMIM30 ERCC3 FYTTD1 G2E3 YEATS4 PHF20
DPH5 NUP54 OBI1 RBM39 HSF2 RPP30 ARL1 PRTFDC1 ATP6V1D DERL2 SNAP23 E2F3 NDUFAF4 THAP1 CAPZA2 DDX50 RAN OLA1 ECT2 SVBP MRPL44 DPY30 SRP72 APAF1 TMEM263
SUCLA2 MAGOHB TES TIGAR MRPL13 IER3IP1 PTS UBE2E3 TPRKB NSUN3 CEBPZ EPRS1 TMEM69 ABT1 COPB2 VRK1 NECAP1 ATP5PB RABIF CNOT9 QRSL1 HMGN3 AK6 SCOC TRIT1
